Organism: Mus musculus
Source: miEAA, miRBase Seed family mature

microRNAs (1):
- mmu-miR-378d

microRNA set: CUGGCCU
